# GO0005149 interleukin 1 receptor binding

Organism: Homo sapiens
Source: miEAA, miRWalk GO mature

microRNAs (10):
hsa-miR-484, hsa-miR-215-5p, hsa-miR-21-5p, hsa-miR-191-5p, hsa-miR-192-5p, hsa-miR-149-5p, hsa-miR-335-5p, hsa-miR-26b-5p, hsa-miR-204-5p, hsa-miR-125b-5p
